Organism: Mus musculus
Source: Rat Genome Database disease ontology annotations
Evidence codes: IMP mutant phenotype; ISO sequence orthology

Genes annotated directly (5):
- Il17a (interleukin 17A): ISO PMID:20876291
- Ccr5 (C-C motif chemokine receptor 5): resistance, ISO PMID:18703167
- Mavs (mitochondrial antiviral signaling protein): susceptibility, IMP PMID:25064677
- Il1b (interleukin 1 beta): IMP PMID:20565713
- Cxcl1 (C-X-C motif chemokine ligand 1): IMP PMID:21356370

Disease: plague
A primary bacterial infectious disease that results in infection, located in lymph node, located in vasculature or located in lungs, has material basis in Yersinia pestis, which is transmitted by oriental rat flea (Xenopsylla cheopis) infected by feeding on rodents and other mammals, transmitted by air, transmitted by direct contact or transmitted by ingestion of contaminated undercooked food.
Identifier: DOID:3482
Synonyms: Black Plague; black plagues; Meningeal Plague; Meningeal Plagues; Pulmonic Plague; pulmonic plagues
Parent terms: is a primary bacterial infectious disease; is a Yersinia Infections
